sialic acid transport (GO:0015739)
Homo sapiens, miEAA, GO Annotations indirect mature

microRNAs (16):
hsa-miR-142-3p, hsa-miR-6866-5p, hsa-miR-940, hsa-miR-335-5p, hsa-miR-21-5p, hsa-miR-4255, hsa-miR-6893-5p, hsa-miR-633, hsa-miR-1827, hsa-miR-323a-3p, hsa-miR-98-5p, hsa-miR-6504-3p, hsa-miR-4328, hsa-miR-26b-5p, hsa-miR-124-3p, hsa-miR-6808-5p
